Organism: Homo sapiens
Source: miEAA, miRPathDB GO Biological process mature

microRNAs (1):
- hsa-miR-548at-5p

microRNA set: positive regulation of myeloid dendritic cell cytokine production
